GO term: chondrocyte proliferation
Species: Gallus gallus
Database: Gene Ontology annotations
Description: The multiplication or reproduction of chondrocytes by cell division, resulting in the expansion of their population. A chondrocyte is a polymorphic cell that forms cartilage.
Identifier: GO:0035988
Synonyms: cartilage cell proliferation; chondrocyte cell proliferation
Parent terms: is a cell population proliferation
Aspect: biological process
Evidence codes: IEA electronic annotation; IMP mutant phenotype

Genes annotated directly (2):
- SDC3 (syndecan 3): involved in, IMP PMID:14991716
- IHH (indian hedgehog): involved in, IMP PMID:14991716

Genes annotated directly: involved in, IEA (5):
- DDR2 (discoidin domain receptor tyrosine kinase 2)
- MUSTN1 (musculoskeletal, embryonic nuclear protein 1)
- NPR2 (natriuretic peptide receptor 2)
- SLC26A2 (solute carrier family 26 member 2)
- STC1 (stanniocalcin 1)

Shown not to apply (1):
- BMPR1A (bone morphogenetic protein receptor type 1A): involved in, IMP PMID:9442116
